Organism: Mus musculus
Source: Rat Genome Database disease ontology annotations
Evidence codes: IEP expression pattern; ISO sequence orthology

Genes annotated directly (32):
- Ace (angiotensin I converting enzyme): ISO PMID:24036592
- Agt (angiotensinogen): ISO PMID:24036592
- Agtr1a (angiotensin II receptor, type 1a): ISO PMID:32416216
- Ahr (aryl-hydrocarbon receptor): ISO PMID:32416216
- Arnt (aryl hydrocarbon receptor nuclear translocator): ISO PMID:32416216
- Bax (BCL2-associated X protein): treatment, ISO PMID:26769958
- Bcl2 (B cell leukemia/lymphoma 2): treatment, ISO PMID:26769958
- Becn1 (beclin 1, autophagy related): ISO PMID:24990154
- Bnip3 (BCL2/adenovirus E1B interacting protein 3): ISO PMID:24990154
- Ccl2 (C-C motif chemokine ligand 2): ISO PMID:32626927
- Cyp1a1 (cytochrome P450, family 1, subfamily a, polypeptide 1): ISO PMID:32416216
- Epas1 (endothelial PAS domain protein 1): ISO PMID:32416216
- Fadd (Fas associated via death domain): treatment, ISO PMID:26769958
- Fn1 (fibronectin 1): ISO PMID:32416216
- Hif1a (hypoxia inducible factor 1, alpha subunit): ISO PMID:32416216
- Hif3a (hypoxia inducible factor 3, alpha subunit): ISO PMID:32416216
- Hk1 (hexokinase 1): ISO PMID:24525799
- Hk2 (hexokinase 2): ISO PMID:24525799
- Hspa5 (heat shock protein family A (Hsp70) member 5): ISO PMID:32416216
- Icam1 (intercellular adhesion molecule 1): ISO PMID:32626927
- Il1b (interleukin 1 beta): ISO PMID:32626927
- Ins2 (insulin II): IEP PMID:23709585
- Lpl (lipoprotein lipase): treatment, ISO PMID:29968701
- Map1lc3a (microtubule-associated protein 1 light chain 3 alpha): ISO PMID:24990154
- Pck1 (phosphoenolpyruvate carboxykinase 1, cytosolic): ISO PMID:32416216
- Rela (Rela proto-oncogene, NFKB subunit): ISO PMID:32416216; ISO PMID:32626927
- Ren1 (renin 1 structural): ISO PMID:32416216
- Tlr4 (toll-like receptor 4): treatment, ISO PMID:32626927
- Tnf (tumor necrosis factor): ISO PMID:32626927
- Vcam1 (vascular cell adhesion molecule 1): ISO PMID:32626927
- Vegfa (vascular endothelial growth factor A): ISO PMID:32416216
- Vim (vimentin): ISO PMID:32416216

Disease: Chronic Intermittent Hypoxia
This condition involves repetitive cycles of hypoxia and normoxia, which resembles the fluctuation of oxygen saturation in obstructive sleep apnea.
Identifier: DOID:9000288
Synonyms: CIH
Parent terms: is a Brain Hypoxia
